ether lipid metabolic process
Mus musculus, Gene Ontology annotations

The chemical reactions and pathways involving ether lipids, lipids that contain (normally) one lipid alcohol in ether linkage to one of the carbon atoms (normally C-1) of glycerol.

Identifier: GO:0046485
Synonyms: ether lipid metabolism
Parent terms: is a lipid metabolic process
Child terms with annotated genes: ether lipid biosynthetic process (13); platelet activating factor metabolic process (8)
Aspect: biological process
Evidence codes: IBA biological aspect of ancestor; IDA direct assay; IEA electronic annotation; IMP mutant phenotype; ISO sequence orthology; ISS sequence or structural similarity

Genes annotated directly (7):
- Agmo (alkylglycerol monooxygenase): involved in, ISS; IBA; IEA; ISO
- Lipe (lipase E, hormone sensitive type): involved in, IDA PMID:20625037
- Nceh1 (neutral cholesterol ester hydrolase 1): involved in, IDA PMID:20625037
- Plaat1 (phospholipase A and acyltransferase 1): acts upstream of or within, IDA PMID:22134920
- Plaat3 (phospholipase A and acyltransferase 3): involved in, IMP PMID:22134920
- Pxmp4 (peroxisomal membrane protein 4): acts upstream of or within, IMP (occurs in liver) PMID:35169201
- Tmem86b (transmembrane protein 86B): involved in, ISS; IEA; ISO

Further genes annotated to more specific terms (16):
- Agps (alkylglycerone phosphate synthase)
- Chpt1 (choline phosphotransferase 1)
- Dhrs7b (dehydrogenase/reductase 7B)
- Far1 (fatty acyl CoA reductase 1)
- Fasn (fatty acid synthase)
- Gnpat (glyceronephosphate O-acyltransferase)
- Lpcat2 (lysophosphatidylcholine acyltransferase 2)
- Peds1 (plasmanylethanolamine desaturase 1)
- Pex7 (peroxisomal biogenesis factor 7)
- Pla2g10 (phospholipase A2, group X)
- Pla2g4a (phospholipase A2, group IVA (cytosolic, calcium-dependent))
- Pla2g4c (phospholipase A2, group IVC (cytosolic, calcium-independent))
- Pla2g5 (phospholipase A2, group V)
- Pla2g6 (phospholipase A2, group VI)
- Pla2g7 (phospholipase A2, group VII (platelet-activating factor acetylhydrolase, plasma))
- Selenoi (selenoprotein I)
